UBE2E2 (Homo sapiens): relations recorded in curated interaction databases

UBE2E2 interacts with APP (BioGRID) [PMID 21832049]; ARIH1 (BioGRID) [PMID 10521492]; ARIH2 (IntAct/BioGRID) [PMID 19549727]; ARRDC3 (IntAct/BioGRID) [PMID 25416956, 32296183]; ASXL2 (BioGRID) [PMID 30349006]; BARD1 (BioGRID) [PMID 21965653]; BRCA1 (BioGRID) [PMID 17873885, 19712108, 21965653]; CBL (BioGRID) [PMID 31120930]; CHFR (IntAct/BioGRID) [PMID 19549727, 32296183]; COP1 (BioGRID) [PMID 33961781]; CUEDC1 (IntAct/BioGRID) [PMID 32296183]; CUL3 (BioGRID) [PMID 19256485]; CUL9 (HPRD) [PMID 10521492]; DAZAP2 (IntAct/BioGRID) [PMID 25416956]; DDA1 (BioGRID) [PMID 17452440]; DET1 (IntAct/BioGRID) [PMID 28514442, 33961781]; DTL (BioGRID) [PMID 21628527]; DTX3 (IntAct/BioGRID) [PMID 19549727]; DTX3L (IntAct/BioGRID) [PMID 19549727]; DZIP3 (IntAct/BioGRID) [PMID 19549727, 21516116, 29892012, 31515488]; ELAVL1 (BioGRID) [PMID 19322201]; FAM9B (IntAct/BioGRID) [PMID 25416956]; HDAC2 (BioGRID) [PMID 18073335]; HERC5 (IntAct/BioGRID) [PMID 19549727, 35671810]; HNRNPL (BioGRID) [PMID 28611215].
UBE2E2 interacts with IPO11 (BioGRID) [PMID 15545318]; ISG15 (HPRD) [PMID 16872604]; ITCH (IntAct/BioGRID) [PMID 19549727, 30017913, 33762435]; KAT6A (BioGRID) [PMID 30349006]; LDHA (IntAct) [PMID 19549727]; MARCHF3 (IntAct/BioGRID) [PMID 19549727]; MDM2 (BioGRID) [PMID 21965653, 24980433, 30017913]; MID1 (IntAct/BioGRID) [PMID 19549727, 21143188, 21516116, 25416956, 31515488, 32296183]; MID2 (IntAct/BioGRID) [PMID 21143188, 25416956, 32296183]; MKRN3 (IntAct/BioGRID) [PMID 19549727]; MUL1 (BioGRID) [PMID 25224329]; NEDD4L (BioGRID) [PMID 28972136]; NFE2L2 (BioGRID) [PMID 20484052]; OTUB1 (IntAct/BioGRID) [PMID 26752685, 28514442, 32296183, 33961781]; PCGF2 (IntAct/BioGRID) [PMID 19690564]; PDLIM2 (BioGRID) [PMID 15963787]; PGPEP1 (IntAct/BioGRID) [PMID 32296183]; PPM1B (HPRD) [PMID 16872604]; PRAM1 (BioGRID) [PMID 18073335]; PRKN (BioGRID) [PMID 10888878, 20089136, 24647965, 25963095]; PTBP2 (BioGRID) [PMID 22939629]; RBX1 (BioGRID) [PMID 21628527]; RC3H2 (BioGRID) [PMID 26489670]; RIGI (DIP) [PMID 17460044]; RING1 (IntAct/BioGRID) [PMID 19549727].
UBE2E2 interacts with RLIM (IntAct/BioGRID) [PMID 18073335, 19549727, 32416094]; RNF10 (IntAct/BioGRID) [PMID 19549727]; RNF103 (BioGRID) [PMID 18615712, 25224329]; RNF11 (IntAct/BioGRID) [PMID 19549727]; RNF111 (IntAct/BioGRID) [PMID 19549727]; RNF114 (IntAct/BioGRID) [PMID 19549727]; RNF115 (IntAct/BioGRID) [PMID 32296183]; RNF125 (IntAct/DIP/BioGRID) [PMID 17460044, 19549727]; RNF126 (BioGRID) [PMID 32296183]; RNF14 (IntAct/BioGRID) [PMID 11322894, 19549727, 25224329]; RNF166 (IntAct/BioGRID) [PMID 19549727]; RNF168 (BioGRID) [PMID 33529165]; RNF185 (IntAct/BioGRID) [PMID 19549727, 32296183]; RNF19A (HPRD) [PMID 11237715]; RNF2 (IntAct/BioGRID) [PMID 19549727, 32296183]; RNF220 (IntAct) [PMID 19549727]; RNF25 (IntAct/BioGRID) [PMID 19549727, 28514442, 33961781]; RNF31 (BioGRID) [PMID 30017913]; RNF4 (IntAct/BioGRID) [PMID 19549727, 25960396]; RNF5 (IntAct/BioGRID) [PMID 19549727, 25416956, 32296183]; RNF8 (BioGRID/HPRD) [PMID 11322894, 20023648, 21911360]; RUNX1T1 (BioGRID) [PMID 18073335]; SIAH1 (BioGRID) [PMID 18065497, 18073335]; SPEN (BioGRID) [PMID 16583136]; SRPK1 (IntAct/BioGRID) [PMID 23602568].
UBE2E2 interacts with SRPK2 (IntAct/BioGRID) [PMID 23602568]; STUB1 (BioGRID) [PMID 18485199, 21518764]; TBC1D1 (IntAct) [PMID 19549727]; TRIM2 (IntAct/BioGRID) [PMID 19549727, 36481767]; TRIM23 (IntAct/BioGRID) [PMID 19549727]; TRIM27 (BioGRID) [PMID 21143188]; TRIM28 (BioGRID) [PMID 20864041]; TRIM3 (IntAct/BioGRID) [PMID 32296183]; TRIM31 (BioGRID) [PMID 21143188]; TRIM32 (BioGRID) [PMID 21143188, 31028095]; TRIM37 (BioGRID) [PMID 21143188]; TRIM38 (BioGRID) [PMID 21143188]; TRIM39 (IntAct/BioGRID) [PMID 19549727, 21516116, 25416956, 31515488, 32296183]; TRIM45 (BioGRID) [PMID 21143188]; TRIM50 (IntAct/BioGRID) [PMID 21143188, 32296183]; UBA1 (IntAct/BioGRID) [PMID 17597759, 22069333, 25260751, 30097011, 30279270]; UBA7 (HPRD) [PMID 16872604]; UBC (BioGRID) [PMID 27182664]; UBE2N (IntAct) [PMID 25260751]; UBE2V1 (IntAct) [PMID 25260751]; UBOX5 (IntAct/BioGRID/HPRD) [PMID 11274149, 19549727]; UBR5 (IntAct) [PMID 19549727]; UNG (BioGRID) [PMID 22939629]; USP15 (IntAct/BioGRID) [PMID 28514442, 33961781]; WWP2 (IntAct/BioGRID) [PMID 32296183].
UBE2E2 interacts with XIAP (IntAct/BioGRID) [PMID 19549727]; ZNRF1 (IntAct/BioGRID) [PMID 19549727]; ZNRF2 (BioGRID) [PMID 32265276].